Organism: Homo sapiens
Source: DisGeNET, curated associations
Class: Disease or Syndrome

Associated genes (100):
- TOMM40 (translocase of outer mitochondrial membrane 40): score 0.51; CTD, ORPHANET; 5 papers
- TREM2 (triggering receptor expressed on myeloid cells 2): score 0.51; CTD, ORPHANET; 3 papers
- ABCA7 (ATP binding cassette subfamily A member 7): score 0.50; CTD, ORPHANET; 3 papers
- APOE (apolipoprotein E): score 0.40; CTD; 9 papers
- APP (amyloid beta precursor protein): score 0.40; CTD; 35 papers
- PSEN1 (presenilin 1): score 0.40; CTD; 13 papers
- PSEN2 (presenilin 2): score 0.40; CTD; 3 papers
- MAPT (microtubule associated protein tau): score 0.35; CTD; 7 papers
- SORL1 (sortilin related receptor 1): score 0.34; ORPHANET; 1 papers
- CASP3 (caspase 3): score 0.33; CTD; 1 papers
- PRNP (prion protein (Kanno blood group)): score 0.33; CTD; 1 papers
- BACE1 (beta-secretase 1): score 0.33; CTD; 1 papers
- A2M (alpha-2-macroglobulin): score 0.31; CTD; 3 papers
- ADAM10 (ADAM metallopeptidase domain 10): score 0.31; CTD; 1 papers
- BIN1 (bridging integrator 1): score 0.31; CTD; 1 papers
- ACE (angiotensin I converting enzyme): score 0.31; CTD; 5 papers
- DHCR24 (24-dehydrocholesterol reductase): score 0.31; CTD; 1 papers
- ESR1 (estrogen receptor 1): score 0.31; CTD; 1 papers
- GSK3B (glycogen synthase kinase 3 beta): score 0.31; CTD; 2 papers
- HFE (homeostatic iron regulator): score 0.31; CTD; 2 papers
- IDE (insulin degrading enzyme): score 0.31; CTD; 1 papers
- IL1B (interleukin 1 beta): score 0.31; CTD; 1 papers
- NCSTN (nicastrin): score 0.31; CTD; 1 papers
- ACHE (acetylcholinesterase (Yt blood group)): score 0.30; CTD; 2 papers
- AMFR (autocrine motility factor receptor): score 0.30; CTD; 1 papers
- APOC1 (apolipoprotein C1): score 0.30; CTD; 2 papers
- ATP5F1A (ATP synthase F1 subunit alpha): score 0.30; CTD; 1 papers
- BAX (BCL2 associated X, apoptosis regulator): score 0.30; CTD; 1 papers
- BCHE (butyrylcholinesterase): score 0.30; CTD; 1 papers
- BCL2 (BCL2 apoptosis regulator): score 0.30; CTD; 1 papers
- BDNF (brain derived neurotrophic factor): score 0.30; CTD; 1 papers
- CALM1 (calmodulin 1): score 0.30; CTD; 1 papers
- CD33 (CD33 molecule): score 0.30; CTD; 2 papers
- CHRNA7 (cholinergic receptor nicotinic alpha 7 subunit): score 0.30; CTD; 1 papers
- CHRNB2 (cholinergic receptor nicotinic beta 2 subunit): score 0.30; CTD; 1 papers
- CLU (clusterin): score 0.30; CTD; 3 papers
- TPP1 (tripeptidyl peptidase 1): score 0.30; CTD; 1 papers
- CR1 (complement C3b/C4b receptor 1 (Knops blood group)): score 0.30; CTD; 2 papers
- CRH (corticotropin releasing hormone): score 0.30; CTD; 1 papers
- CST3 (cystatin C): score 0.30; CTD; 2 papers
- CYP2D6 (cytochrome P450 family 2 subfamily D member 6 (gene/pseudogene)): score 0.30; CTD; 1 papers
- DPYSL2 (dihydropyrimidinase like 2): score 0.30; CTD; 1 papers
- EIF2S1 (eukaryotic translation initiation factor 2 subunit alpha): score 0.30; CTD; 1 papers
- ENO1 (enolase 1): score 0.30; CTD; 1 papers
- EPHA1 (EPH receptor A1): score 0.30; CTD; 2 papers
- F2 (coagulation factor II, thrombin): score 0.30; CTD; 1 papers
- HLA-DRB5 (major histocompatibility complex, class II, DR beta 5): score 0.30; CTD; 1 papers
- HMOX1 (heme oxygenase 1): score 0.30; CTD; 1 papers
- IGF1 (insulin like growth factor 1): score 0.30; CTD; 1 papers
- IGF1R (insulin like growth factor 1 receptor): score 0.30; CTD; 1 papers
- IGF2 (insulin like growth factor 2): score 0.30; CTD; 1 papers
- IGF2R (insulin like growth factor 2 receptor): score 0.30; CTD; 1 papers
- INS (insulin): score 0.30; CTD; 2 papers
- INPP5D (inositol polyphosphate-5-phosphatase D): score 0.30; CTD; 1 papers
- INSR (insulin receptor): score 0.30; CTD; 1 papers
- LEP (leptin): score 0.30; CTD; 1 papers
- MAOB (monoamine oxidase B): score 0.30; CTD; 2 papers
- MPO (myeloperoxidase): score 0.30; CTD; 1 papers
- MTHFR (methylenetetrahydrofolate reductase): score 0.30; CTD; 1 papers
- NOS3 (nitric oxide synthase 3): score 0.30; CTD; 2 papers
- NPY (neuropeptide Y): score 0.30; CTD; 1 papers
- PLAU (plasminogen activator, urokinase): score 0.30; CTD; 0 papers
- PLCG2 (phospholipase C gamma 2): score 0.30; CTD; 1 papers
- PPARG (peroxisome proliferator activated receptor gamma): score 0.30; CTD; 3 papers
- RELN (reelin): score 0.30; CTD; 1 papers
- PYY (peptide YY): score 0.30; CTD; 1 papers
- NECTIN2 (nectin cell adhesion molecule 2): score 0.30; CTD; 3 papers
- SLC2A4 (solute carrier family 2 member 4): score 0.30; CTD; 1 papers
- SOD2 (superoxide dismutase 2): score 0.30; CTD; 1 papers
- TF (transferrin): score 0.30; CTD; 2 papers
- TFAM (transcription factor A, mitochondrial): score 0.30; CTD; 1 papers
- TNF (tumor necrosis factor): score 0.30; CTD; 1 papers
- TPI1 (triosephosphate isomerase 1): score 0.30; CTD; 1 papers
- VEGFA (vascular endothelial growth factor A): score 0.30; CTD; 1 papers
- VSNL1 (visinin like 1): score 0.30; CTD; 1 papers
- SLC30A4 (solute carrier family 30 member 4): score 0.30; CTD; 1 papers
- PICALM (phosphatidylinositol binding clathrin assembly protein): score 0.30; CTD; 2 papers
- ADAMTS1 (ADAM metallopeptidase with thrombospondin type 1 motif 1): score 0.30; CTD; 1 papers
- PGRMC1 (progesterone receptor membrane component 1): score 0.30; CTD; 1 papers
- CYP46A1 (cytochrome P450 family 46 subfamily A member 1): score 0.30; CTD; 1 papers
- ARC (activity regulated cytoskeleton associated protein): score 0.30; CTD; 1 papers
- CD2AP (CD2 associated protein): score 0.30; CTD; 3 papers
- GAPDHS (glyceraldehyde-3-phosphate dehydrogenase, spermatogenic): score 0.30; CTD; 1 papers
- PCDH11X (protocadherin 11 X-linked): score 0.30; CTD; 1 papers
- ABI3 (ABI family member 3): score 0.30; CTD; 1 papers
- MS4A4A (membrane spanning 4-domains A4A): score 0.30; CTD; 1 papers
- WWOX (WW domain containing oxidoreductase): score 0.30; CTD; 1 papers
- SLC30A6 (solute carrier family 30 member 6): score 0.30; CTD; 1 papers
- CASS4 (Cas scaffold protein family member 4): score 0.30; CTD; 1 papers
- IQCK (IQ motif containing K): score 0.30; CTD; 1 papers
- MIR100 (microRNA 100): score 0.30; CTD; 1 papers
- MIR146A (microRNA 146a): score 0.30; CTD; 2 papers
- MIR296 (microRNA 296): score 0.30; CTD; 1 papers
- MIR375 (microRNA 375): score 0.30; CTD; 1 papers
- MIR505 (microRNA 505): score 0.30; CTD; 1 papers
- MIR766 (microRNA 766): score 0.30; CTD; 1 papers
- MIR708 (microRNA 708): score 0.30; CTD; 1 papers
- SNAR-I (small NF90 (ILF3) associated RNA I): score 0.30; CTD; 1 papers
- MIR3622B (microRNA 3622b): score 0.30; CTD; 1 papers
- MIR4467 (microRNA 4467): score 0.30; CTD; 1 papers

Disease: Familial Alzheimer Disease (FAD)
UMLS: C0276496
